X-linked congenital hemolytic anemia
Rattus norvegicus, Alliance of Genome Resources disease annotations

A congenital hemolytic anemia characterized by mild congenital hemolytic anemia without morphologic red cell abnormalities that has material basis in hemizygous mutation in the ATP11C gene on chromosome Xq27.1.

Identifier: DOID:0111846
Synonyms: ATP11C-RELATED CONDITION; HACXL
Parent terms: is a X-linked recessive disease; is a congenital hemolytic anemia
Evidence codes: IEA electronic annotation

Associated genes (1):
- Atp11c (ATPase phospholipid transporting 11C): implicated via orthology, IEA based on ATP11C (Hsa)
